Organism: Homo sapiens
Source: Harmonizome dataset PFOCR Pathway Figure Associations 2024
Set type: pathway
Association: protein-pathway associations extracted from figures in published literature
Measurement: association by literature curation

Genes (18):
- APCS (amyloid P component, serum)
- CD4 (CD4 molecule)
- CD6 (CD6 molecule)
- GATA3 (GATA binding protein 3)
- IL6 (interleukin 6)
- IRF3 (interferon regulatory factor 3)
- LTA (lymphotoxin alpha)
- MYD88 (MYD88 innate immune signal transduction adaptor)
- STAT1 (signal transducer and activator of transcription 1)
- STAT4 (signal transducer and activator of transcription 4)
- STAT6 (signal transducer and activator of transcription 6)
- TH (tyrosine hydroxylase)
- TIRAP (TIR domain containing adaptor protein)
- TLR2 (toll like receptor 2)
- TLR3 (toll like receptor 3)
- TLR4 (toll like receptor 4)
- TLR7 (toll like receptor 7)
- TNF (tumor necrosis factor)

Gene list: PMC1681473__F1b
(B) The bow-tie architecture also exists at the signal transduction level (Pathway Figure Optical Character Recognition, )
Study: PMC1681473
Link: https://pfocr.wikipathways.org/figures/PMC1681473__F1b.html
